# surfactant homeostasis

Organism: Homo sapiens
Source: Harmonizome dataset GO Biological Process Annotations 2023
Set type: biological process
Association: gene-biological process associations from curated gene annotations
Measurement: association by literature curation

Any process involved in the maintenance of a steady-state level of the surface-active lipoprotein mixture which coats the alveoli. (Gene Ontology, GO_0043129)

Genes (11):
- ABCA3 (ATP binding cassette subfamily A member 3)
- BPIFA1 (BPI fold containing family A member 1)
- CTSH (cathepsin H)
- MBL2 (mannose binding lectin 2)
- NAPSA (napsin A aspartic peptidase)
- NKIRAS1 (NFKB inhibitor interacting Ras like 1)
- NKIRAS2 (NFKB inhibitor interacting Ras like 2)
- OAS1 (2'-5'-oligoadenylate synthetase 1)
- RCAN3 (regulator of calcineurin 3)
- SFTPD (surfactant protein D)
- VEGFA (vascular endothelial growth factor A)

Link: http://amigo.geneontology.org/amigo/term/GO_0043129
